Organism: Homo sapiens
Source: Enrichr library Rummagene transcription factors
Set type: gene sets mined from supplementary tables of open-access papers
Resource: https://rummagene.com/

Genes (104):
PKN2 UBN1 SBF2 DOCK8 CREB5 APAF1 TBC1D1 RAB11FIP1 TET2 SEC14L1 SHOC2 NUMB RCOR1 UBE2W UBXN2B EVI2B BAZ2B NUP50 LRRK2 ZNF267 PTBP3 ZBTB34 TNFRSF10A PAK1 DENND5A
ANKRD13A NRDC TUT7 IGSF6 MTMR3 PTEN MEFV PLXNC1 SSH2 NBR1 FMNL1 ENTPD1 DENND3 ALPK1 REPS2 ZFYVE16 USP6 PHF20L1 STAM2 RB1CC1 MEGF9 ARHGAP26 TMEM154 SVIL STK38L
MAU2 GAB2 ANTXR2 MAP3K2 GAB4 OSBPL11 BOD1L1 PICALM ST8SIA4 STAT3 CSF2RB ACTN1 USP32 ACAP2 MXD1 PREX1 SP1 TRIM25 DCP2 RAF1 WDFY3 LIN7A AGO4 DOCK5 FLI1
MARK2 NEDD9 PELI2 TNFRSF10B WIPF2 PIAS1 KIF13A MAP3K5 GMIP GIT2 ARHGAP27 TNFRSF10D WWP2 NCF2 NABP1 CHST15 IL17RA LYST SLC6A6 USP15 TLR6 STX3 RNF24 RASSF2 LAMP2
STAG2 PAK2 TNFRSF10C USP4

Gene list: PMC4580625-pone.0138726.s006.xlsx-Immune Molecular modules-SP1 Mod SP1
Study: PMC4580625
